Organism: Caenorhabditis elegans
Source: WormBase phenotype annotations

Genes whose perturbation gives this phenotype (10):
- lin-29 (C2H2-type domain-containing protein;Zinc finger transcription factor lin-29): (allele) WBPaper00056872
- syd-1 (Rho GTPase-activating protein syd-1): (allele) WBPaper00005543
- blmp-1 (B lymphocyte-induced maturation protein 1 homolog): (allele) WBPaper00056872
- unc-55 (Nuclear hormone receptor unc-55): (allele) WBPaper00040787
- lin-28 (Protein lin-28): (allele) WBPaper00056872
- dre-1 (F-box domain-containing protein;F-box protein dre-1): (allele) WBPaper00056872
- unc-6 (Netrin unc-6): (allele) WBPaper00032163
- let-7 (ncRNA): (allele) WBPaper00056872
- unc-5 (Netrin receptor unc-5): (allele) WBPaper00032163
- cdk-5 (Cyclin-dependent-like kinase 5): (allele) WBPaper00056872

Phenotype: axodendritic polarity variant
Animals fail to establish or maintain characteristics that delineate the dendrite from the axon. The exclusion of presynaptic components from the dendrite is one indication of axodendritic polarity.
Identifier: WBPhenotype:0001801
Parent terms: is a neurite development variant
